GO term: positive regulation of activation of membrane attack complex
Species: Sus scrofa
Database: Gene Ontology annotations
Description: Any process that activates, maintains or increases the frequency, rate or extent of the activation of the membrane attack complex components of the complement cascade.
Identifier: GO:0001970
Synonyms: positive regulation of activation of MAC; positive regulation of MAC assembly; positive regulation of MAC formation; positive regulation of membrane attack complex assembly; positive regulation of membrane attack complex formation; up regulation of activation of membrane attack complex
Parent terms: is a regulation of activation of membrane attack complex; is a positive regulation of complement activation
Regulates: positively regulates activation of membrane attack complex
Aspect: biological process
Evidence codes: IEA electronic annotation

Genes annotated directly (1):
- C3 (complement C3): involved in, IEA
